MRPS12 (Homo sapiens): relations recorded in curated interaction databases

MRPS12 interacts with ABT1 (BioGRID) [PMID 33961781]; ACAD9 (BioGRID) [PMID 32877691]; ACAT1 (BioGRID) [PMID 32877691]; ACOT1 (BioGRID) [PMID 32877691]; ACOT2 (BioGRID) [PMID 32877691]; AFG3L2 (BioGRID) [PMID 32877691]; ATAD3A (IntAct) [PMID 22453275]; ATP5IF1 (BioGRID) [PMID 32877691]; ATP5MF-PTCD1 (BioGRID) [PMID 32877691]; ATP5PB (BioGRID) [PMID 32877691]; ATP5PF (BioGRID) [PMID 32877691]; ATPAF1 (BioGRID) [PMID 32877691]; AURKAIP1 (IntAct) [PMID 32737313]; BCS1L (BioGRID) [PMID 32877691]; C1QBP (BioGRID) [PMID 32877691]; C9orf72 (IntAct) [PMID 29950492]; CARS2 (BioGRID) [PMID 32877691]; CCNF (BioGRID) [PMID 36114006]; CDK5RAP1 (BioGRID) [PMID 32877691]; CDK7 (IntAct/BioGRID) [PMID 29568061]; CHCHD1 (IntAct) [PMID 32737313]; CKAP5 (IntAct/BioGRID) [PMID 26496610]; CLPP (BioGRID) [PMID 32877691]; CLPX (BioGRID) [PMID 32877691]; CNOT2 (IntAct/BioGRID) [PMID 26496610].
MRPS12 interacts with CRMP1 (IntAct/BioGRID/HPRD) [PMID 16169070]; CS (BioGRID) [PMID 32877691]; DAP3 (IntAct/BioGRID) [PMID 32737313, 32877691]; DDRGK1 (BioGRID) [PMID 32807901]; DDX28 (BioGRID) [PMID 32877691]; DDX50 (BioGRID) [PMID 32877691]; DDX54 (BioGRID) [PMID 32877691]; DHX30 (BioGRID) [PMID 32877691]; DHX57 (BioGRID) [PMID 32877691]; DKK3 (IntAct/BioGRID) [PMID 28514442]; DLAT (BioGRID) [PMID 32877691]; DLST (BioGRID) [PMID 32877691]; DNAJC11 (BioGRID) [PMID 32877691]; DYRK2 (IntAct) [PMID 32707033]; ECHS1 (BioGRID) [PMID 32877691]; EEA1 (IntAct/BioGRID) [PMID 29568061]; ELAC2 (BioGRID) [PMID 32877691]; ERAL1 (BioGRID) [PMID 32877691]; ERG28 (IntAct/BioGRID/HPRD) [PMID 16169070]; ERLIN1 (BioGRID) [PMID 32877691]; ERLIN2 (BioGRID) [PMID 32877691]; ETFA (BioGRID) [PMID 32877691]; ETFB (BioGRID) [PMID 32877691]; ETV4 (IntAct/BioGRID) [PMID 35140242]; FASTKD2 (BioGRID) [PMID 32877691].
MRPS12 interacts with FBL (IntAct/BioGRID) [PMID 29568061]; FHIP1A (IntAct) [PMID 34882091]; FYN (IntAct/BioGRID) [PMID 31980649]; GADD45GIP1 (IntAct/BioGRID) [PMID 32737313, 32877691]; GFM1 (IntAct/BioGRID) [PMID 32737313, 32877691]; GLS (BioGRID) [PMID 32877691]; GRSF1 (BioGRID) [PMID 32877691]; GTPBP10 (BioGRID) [PMID 32877691]; GTPBP6 (BioGRID) [PMID 32877691]; GUF1 (BioGRID) [PMID 32877691]; HADHA (BioGRID) [PMID 32877691]; HINT2 (BioGRID) [PMID 32877691]; HNF4A (BIND) [PMID 14988562]; HNRNPA3 (BioGRID) [PMID 32877691]; HNRNPAB (BioGRID) [PMID 32877691]; HNRNPDL (BioGRID) [PMID 32877691]; HNRNPL (BioGRID) [PMID 32877691]; HNRNPUL1 (BioGRID) [PMID 32877691]; IARS2 (BioGRID) [PMID 32877691]; INS (BioGRID) [PMID 32457219]; KCNK3 (IntAct) [PMID 36012204]; KGD4 (BioGRID) [PMID 32877691]; KLF5 (IntAct/BioGRID) [PMID 35140242]; LARS2 (BioGRID) [PMID 32877691]; LETM1 (BioGRID) [PMID 32877691].
MRPS12 interacts with LRIF1 (BioGRID/HPRD) [PMID 16169070]; LRPPRC (BioGRID) [PMID 32877691]; LRRK2 (IntAct) [PMID 31046837]; MAD2L2 (IntAct/BioGRID) [PMID 29656893]; MAST1 (IntAct/BioGRID) [PMID 32707033]; MAX (BIND) [PMID 12808131]; MDH2 (BioGRID) [PMID 32877691]; METAP1 (BioGRID) [PMID 33961781]; MGME1 (BioGRID) [PMID 32877691]; MMAB (BioGRID) [PMID 32877691]; MPHOSPH8 (IntAct/BioGRID) [PMID 26496610]; MRM3 (BioGRID) [PMID 32877691]; MRPL1 (BioGRID) [PMID 32877691]; MRPL10 (IntAct/BioGRID) [PMID 32737313, 32877691]; MRPL11 (IntAct) [PMID 32737313]; MRPL12 (IntAct/BioGRID) [PMID 32737313, 32877691]; MRPL13 (IntAct/BioGRID) [PMID 32737313, 32877691]; MRPL14 (IntAct) [PMID 32737313]; MRPL15 (IntAct/BioGRID) [PMID 32737313, 32877691]; MRPL16 (IntAct) [PMID 32737313]; MRPL17 (IntAct/BioGRID) [PMID 32737313, 32877691]; MRPL18 (BioGRID) [PMID 32877691]; MRPL19 (IntAct/BioGRID) [PMID 32737313, 32877691]; MRPL2 (IntAct/BioGRID) [PMID 32737313, 32877691]; MRPL20 (IntAct/BioGRID) [PMID 32737313, 32877691].
MRPS12 interacts with MRPL21 (IntAct/BioGRID) [PMID 32737313, 32877691]; MRPL22 (BioGRID) [PMID 32877691]; MRPL23 (IntAct/BioGRID) [PMID 32737313, 32877691]; MRPL24 (IntAct/BioGRID) [PMID 32737313, 32877691]; MRPL27 (IntAct/BioGRID) [PMID 32737313, 32877691]; MRPL28 (IntAct/BioGRID) [PMID 32737313, 32877691]; MRPL3 (IntAct/BioGRID) [PMID 32737313, 32877691]; MRPL30 (IntAct/BioGRID) [PMID 32737313, 32877691]; MRPL32 (IntAct) [PMID 32737313]; MRPL33 (IntAct) [PMID 32737313]; MRPL34 (IntAct) [PMID 32737313]; MRPL35 (IntAct) [PMID 32737313]; MRPL36 (IntAct) [PMID 32737313]; MRPL37 (IntAct/BioGRID) [PMID 32737313, 32877691]; MRPL38 (IntAct/BioGRID) [PMID 32737313, 32877691]; MRPL39 (IntAct/BioGRID) [PMID 32737313, 32877691]; MRPL4 (IntAct/BioGRID) [PMID 32737313, 32877691]; MRPL40 (IntAct/BioGRID) [PMID 32737313, 32877691]; MRPL41 (IntAct/BioGRID) [PMID 32737313, 32877691]; MRPL42 (IntAct/BioGRID) [PMID 32737313, 32877691]; MRPL43 (IntAct/BioGRID) [PMID 32737313, 32877691]; MRPL44 (IntAct/BioGRID) [PMID 32737313, 32877691]; MRPL45 (IntAct/BioGRID) [PMID 32737313, 32877691]; MRPL46 (IntAct/BioGRID) [PMID 32737313, 32877691]; MRPL47 (IntAct/BioGRID) [PMID 32737313, 32877691].
MRPS12 interacts with MRPL48 (IntAct/BioGRID) [PMID 32737313, 32877691]; MRPL49 (IntAct/BioGRID) [PMID 32737313, 32877691]; MRPL50 (IntAct/BioGRID) [PMID 32737313, 32877691]; MRPL51 (IntAct) [PMID 32737313]; MRPL52 (BioGRID) [PMID 32877691]; MRPL53 (IntAct/BioGRID) [PMID 32737313, 32877691]; MRPL54 (IntAct) [PMID 32737313]; MRPL55 (IntAct/BioGRID) [PMID 32737313, 32877691]; MRPL57 (IntAct) [PMID 32737313]; MRPL58 (IntAct/BioGRID) [PMID 32737313, 32877691]; MRPL9 (IntAct/BioGRID) [PMID 32737313, 32877691]; MRPS10 (IntAct/BioGRID) [PMID 32737313, 32877691]; MRPS11 (IntAct) [PMID 32737313]; MRPS14 (IntAct/BioGRID) [PMID 32737313, 32877691]; MRPS15 (IntAct/BioGRID) [PMID 32737313, 33961781]; MRPS16 (IntAct/BioGRID) [PMID 32737313, 32877691]; MRPS17 (IntAct/BioGRID) [PMID 32737313, 32877691, 33961781]; MRPS18A (IntAct/BioGRID) [PMID 32737313, 32877691]; MRPS18B (IntAct/BioGRID) [PMID 32737313, 32877691]; MRPS18C (IntAct/BioGRID) [PMID 32737313, 32877691]; MRPS2 (IntAct/BioGRID) [PMID 32737313, 32877691]; MRPS21 (IntAct) [PMID 32737313]; MRPS22 (IntAct/BioGRID) [PMID 32737313, 32877691]; MRPS23 (IntAct/BioGRID) [PMID 32737313, 32877691]; MRPS24 (IntAct/BioGRID) [PMID 32737313, 32877691].
MRPS12 interacts with MRPS25 (IntAct/BioGRID) [PMID 32737313, 32877691, 33961781]; MRPS26 (IntAct/BioGRID) [PMID 32737313, 32877691, 33961781]; MRPS27 (IntAct/BioGRID) [PMID 32737313, 32877691]; MRPS28 (IntAct/BioGRID) [PMID 32737313, 32877691]; MRPS30 (IntAct/BioGRID) [PMID 32737313, 32877691]; MRPS31 (IntAct/BioGRID) [PMID 32737313, 32877691]; MRPS33 (IntAct/BioGRID) [PMID 32737313, 32877691]; MRPS34 (IntAct/BioGRID) [PMID 32737313, 32877691, 33961781]; MRPS35 (IntAct/BioGRID) [PMID 32737313, 32877691]; MRPS5 (IntAct/BioGRID) [PMID 32737313, 32877691]; MRPS6 (IntAct/BioGRID) [PMID 32737313, 32877691]; MRPS7 (IntAct/BioGRID) [PMID 32737313, 32877691]; MRPS9 (IntAct/BioGRID) [PMID 32737313, 32877691]; MTERF3 (BioGRID) [PMID 32877691]; MTIF2 (BioGRID) [PMID 32877691, 33961781]; MTNAP1 (BioGRID) [PMID 32877691]; MTPAP (BioGRID) [PMID 32877691]; MYC (BioGRID) [PMID 35013218]; MYCN (BioGRID) [PMID 35013218]; NDUFA12 (BioGRID) [PMID 32877691]; NDUFA2 (BioGRID) [PMID 32877691]; NDUFA5 (BioGRID) [PMID 32877691]; NDUFA6 (BioGRID) [PMID 32877691]; NDUFA7 (BioGRID) [PMID 32877691]; NDUFA9 (BioGRID) [PMID 32877691].
MRPS12 interacts with NDUFAF1 (BioGRID) [PMID 32877691]; NDUFAF3 (BioGRID) [PMID 32877691]; NDUFAF4 (BioGRID) [PMID 32877691]; NDUFS1 (BioGRID) [PMID 32877691]; NDUFS2 (BioGRID) [PMID 32877691]; NDUFS3 (BioGRID) [PMID 32877691]; NDUFS4 (BioGRID) [PMID 32877691]; NDUFS6 (BioGRID) [PMID 32877691]; NDUFS7 (BioGRID) [PMID 32877691]; NDUFS8 (BioGRID) [PMID 32877691]; NDUFV1 (BioGRID) [PMID 32877691]; NDUFV2 (BioGRID) [PMID 32877691]; NDUFV3 (BioGRID) [PMID 32877691]; NFATC4 (IntAct/BioGRID) [PMID 35140242]; NFS1 (BioGRID) [PMID 32877691]; NIPSNAP1 (BioGRID) [PMID 32877691]; NME4 (BioGRID) [PMID 32877691]; NOA1 (BioGRID) [PMID 32877691]; NOTCH2 (BioGRID) [PMID 33961781]; NR2C2 (BioGRID) [PMID 30463901]; NRP1 (BioGRID) [PMID 34709727]; NUDT19 (BioGRID) [PMID 32877691]; OGDH (BioGRID) [PMID 32877691]; PDHA1 (BioGRID) [PMID 32877691]; PDHB (BioGRID) [PMID 32877691].
MRPS12 interacts with PLEKHA4 (BioGRID) [PMID 31091453]; PNPT1 (BioGRID) [PMID 32877691]; POLDIP2 (BioGRID) [PMID 32877691]; POLRMT (BioGRID) [PMID 32877691]; PPIF (BioGRID) [PMID 32877691]; PREPL (BioGRID) [PMID 32877691]; PRG2 (BioGRID) [PMID 33961781]; PRORP (BioGRID) [PMID 32877691]; PTCD3 (IntAct/BioGRID) [PMID 32737313, 32877691]; PTPN14 (IntAct) [PMID 22810586]; PYCR1 (BioGRID) [PMID 32877691]; PYCR2 (BioGRID) [PMID 32877691]; RAF1 (BioGRID) [PMID 36244648]; RBMX (BioGRID) [PMID 32877691]; RCC1L (BioGRID) [PMID 32877691]; RIF1 (IntAct) [PMID 16169070]; RNF31 (BioGRID) [PMID 27545878]; RPL10 (BioGRID) [PMID 33961781]; RPS3 (BioGRID) [PMID 26344197]; RPUSD4 (BioGRID) [PMID 32877691]; RTN4IP1 (BioGRID) [PMID 32877691]; SHMT2 (BioGRID) [PMID 32877691]; SLC2A1 (BioGRID) [PMID 32877691]; SLC30A9 (BioGRID) [PMID 32877691]; SLIRP (BioGRID) [PMID 32877691].
MRPS12 interacts with SMARCB1 (IntAct) [PMID 30108113]; SNRNP70 (BioGRID) [PMID 29802200]; SOX17 (IntAct/BioGRID) [PMID 35140242]; SOX2 (IntAct/BioGRID) [PMID 35140242]; SOX4 (IntAct/BioGRID) [PMID 35140242]; SOX5 (IntAct/BioGRID) [PMID 35140242]; SPINK7 (BIND/IntAct/BioGRID/HPRD) [PMID 12646258, 12970870]; STOML2 (BioGRID) [PMID 32877691]; SUPV3L1 (BioGRID) [PMID 32877691]; TACO1 (BioGRID) [PMID 32877691]; TAF1 (BIND) [PMID 12808131]; TARS2 (BioGRID) [PMID 32877691]; TEFM (IntAct/BioGRID) [PMID 21278163, 32877691]; TGOLN2 (IntAct/BioGRID) [PMID 29568061, 35696571]; TIMM44 (BioGRID) [PMID 32877691]; TIPARP (BioGRID) [PMID 35439318]; TLX2 (IntAct/BioGRID) [PMID 35140242]; TLX3 (IntAct/BioGRID) [PMID 35140242]; TOP3B (BioGRID) [PMID 34709727, 35748872]; TRIM67 (BioGRID) [PMID 36215168]; TRMT10C (BioGRID) [PMID 32877691]; TRUB2 (BioGRID) [PMID 32877691]; TUBA1A (IntAct/BioGRID) [PMID 29568061]; TUBB (BioGRID) [PMID 33961781]; TWNK (BioGRID) [PMID 32877691].
MRPS12 interacts with UBR4 (BioGRID) [PMID 32877691]; UFL1 (BioGRID) [PMID 32807901]; UNC119 (IntAct/BioGRID/HPRD) [PMID 16169070]; USP43 (IntAct/BioGRID) [PMID 26496610]; VARS2 (BioGRID) [PMID 32877691]; VWA8 (BioGRID) [PMID 32877691]; ZBTB2 (BioGRID) [PMID 33301849]; ZNG1A (BioGRID) [PMID 33961781]; ZRANB1 (BioGRID) [PMID 35944360]; ZSCAN5A (IntAct/BioGRID) [PMID 26496610].
MRPS12 is in a complex with AURKAIP1 (IntAct) [PMID 14681455, 25838379, 26789594, 27023846]; CHCHD1 (IntAct) [PMID 14681455, 25838379, 26789594, 27023846]; DAP3 (IntAct/CORUM) [PMID 14681386, 14681455, 25838379, 26789594, 27023846]; KGD4 (CORUM) [PMID 14681386]; LACTB (CORUM) [PMID 14681386]; MRPL1 (CORUM) [PMID 14681386]; MRPL10 (CORUM) [PMID 14681386]; MRPL11 (CORUM) [PMID 14681386]; MRPL12 (CORUM) [PMID 14681386]; MRPL13 (CORUM) [PMID 14681386]; MRPL14 (CORUM) [PMID 14681386]; MRPL15 (CORUM) [PMID 14681386]; MRPL16 (CORUM) [PMID 14681386]; MRPL17 (CORUM) [PMID 14681386]; MRPL18 (CORUM) [PMID 14681386]; MRPL19 (CORUM) [PMID 14681386]; MRPL2 (CORUM) [PMID 14681386]; MRPL20 (CORUM) [PMID 14681386]; MRPL21 (CORUM) [PMID 14681386]; MRPL22 (CORUM) [PMID 14681386]; MRPL23 (CORUM) [PMID 14681386]; MRPL24 (CORUM) [PMID 14681386]; MRPL27 (CORUM) [PMID 14681386]; MRPL28 (CORUM) [PMID 14681386]; MRPL3 (CORUM) [PMID 14681386].
MRPS12 is in a complex with MRPL30 (CORUM) [PMID 14681386]; MRPL32 (CORUM) [PMID 14681386]; MRPL33 (CORUM) [PMID 14681386]; MRPL34 (CORUM) [PMID 14681386]; MRPL35 (CORUM) [PMID 14681386]; MRPL36 (CORUM) [PMID 14681386]; MRPL37 (CORUM) [PMID 14681386]; MRPL38 (CORUM) [PMID 14681386]; MRPL39 (CORUM) [PMID 14681386]; MRPL4 (CORUM) [PMID 14681386]; MRPL40 (CORUM) [PMID 14681386]; MRPL41 (CORUM) [PMID 14681386]; MRPL42 (CORUM) [PMID 14681386]; MRPL43 (CORUM) [PMID 14681386]; MRPL44 (CORUM) [PMID 14681386]; MRPL45 (CORUM) [PMID 14681386]; MRPL46 (CORUM) [PMID 14681386]; MRPL47 (CORUM) [PMID 14681386]; MRPL48 (CORUM) [PMID 14681386]; MRPL49 (CORUM) [PMID 14681386]; MRPL50 (CORUM) [PMID 14681386]; MRPL51 (CORUM) [PMID 14681386]; MRPL52 (CORUM) [PMID 14681386]; MRPL53 (CORUM) [PMID 14681386]; MRPL54 (CORUM) [PMID 14681386].
MRPS12 is in a complex with MRPL55 (CORUM) [PMID 14681386]; MRPL9 (CORUM) [PMID 14681386]; MRPS10 (IntAct/CORUM) [PMID 14681386, 14681455, 25838379, 26789594, 27023846]; MRPS11 (IntAct/CORUM) [PMID 14681386, 14681455, 25838379, 26789594, 27023846]; MRPS14 (IntAct/CORUM) [PMID 14681386, 14681455, 25838379, 26789594, 27023846]; MRPS15 (IntAct/CORUM) [PMID 14681386, 14681455, 25838379, 26789594, 27023846]; MRPS16 (IntAct/CORUM) [PMID 14681386, 14681455, 25838379, 26789594, 27023846]; MRPS17 (IntAct/CORUM) [PMID 14681386, 14681455, 25838379, 26789594, 27023846]; MRPS18A (CORUM) [PMID 14681386]; MRPS18B (IntAct/CORUM) [PMID 14681386, 14681455, 25838379, 26789594, 27023846]; MRPS18C (IntAct/CORUM) [PMID 14681386, 14681455, 25838379, 26789594, 27023846]; MRPS2 (IntAct/CORUM) [PMID 14681386, 14681455, 25838379, 26789594, 27023846]; MRPS21 (IntAct/CORUM) [PMID 14681386, 14681455, 25838379, 26789594, 27023846]; MRPS22 (IntAct/CORUM) [PMID 14681386, 14681455, 25838379, 26789594, 27023846]; MRPS23 (IntAct/CORUM) [PMID 14681386, 14681455, 25838379, 26789594, 27023846]; MRPS24 (IntAct/CORUM) [PMID 14681386, 14681455, 25838379, 26789594, 27023846]; MRPS25 (IntAct/CORUM) [PMID 14681386, 14681455, 25838379, 26789594, 27023846]; MRPS26 (IntAct/CORUM) [PMID 14681386, 14681455, 25838379, 26789594, 27023846]; MRPS27 (IntAct/CORUM) [PMID 14681386, 14681455, 25838379, 26789594, 27023846]; MRPS28 (IntAct/CORUM) [PMID 14681386, 14681455, 25838379, 26789594, 27023846]; MRPS30 (CORUM) [PMID 14681386]; MRPS31 (IntAct/CORUM) [PMID 14681386, 14681455, 25838379, 26789594, 27023846]; MRPS33 (IntAct/CORUM) [PMID 14681386, 14681455, 25838379, 26789594, 27023846]; MRPS34 (IntAct/CORUM) [PMID 14681386, 14681455, 25838379, 26789594, 27023846]; MRPS35 (IntAct/CORUM) [PMID 14681386, 14681455, 25838379, 26789594, 27023846].
MRPS12 is in a complex with MRPS5 (IntAct/CORUM) [PMID 14681386, 14681455, 25838379, 26789594, 27023846]; MRPS6 (IntAct/CORUM) [PMID 14681386, 14681455, 25838379, 26789594, 27023846]; MRPS7 (IntAct/CORUM) [PMID 14681386, 14681455, 25838379, 26789594, 27023846]; MRPS9 (IntAct/CORUM) [PMID 14681386, 14681455, 25838379, 26789594, 27023846]; PTCD3 (IntAct) [PMID 14681455, 25838379, 26789594, 27023846].